# taurine biosynthetic process

Organism: Macaca mulatta
Source: Gene Ontology annotations
Aspect: biological process
Evidence codes: IBA biological aspect of ancestor; IEA electronic annotation

The chemical reactions and pathways resulting in the formation of taurine (2-aminoethanesulfonic acid), a sulphur-containing amino acid derivative important in the metabolism of fats.

Genes annotated directly (5):
- ADO (2-aminoethanethiol dioxygenase): involved in, IEA
- CDO1 (cysteine dioxygenase type 1): involved in, IEA
- CSAD (cysteine sulfinic acid decarboxylase): involved in, IBA
- FMO1 (flavin containing dimethylaniline monoxygenase 1): involved in, IBA; IEA
- FMO3 (flavin containing dimethylaniline monoxygenase 3): involved in, IBA; IEA

Identifier: GO:0042412
Synonyms: taurine anabolism; taurine biosynthesis; taurine formation; taurine synthesis
Parent terms: is a taurine metabolic process; is a alkanesulfonate biosynthetic process
